# regulation of pH

Organism: Schizosaccharomyces pombe
Source: Gene Ontology annotations
Aspect: biological process
Evidence codes: IEA electronic annotation

Any process involved in the maintenance of an internal equilibrium of hydrogen ions, thereby modulating the internal pH, within an organism or cell.

Genes annotated directly (1):
- SPOM_SPAC15A10.06 (CPA1 sodium ion/proton antiporter): involved in, IEA

Further genes annotated to more specific terms (13):
- vma6 (V-type ATPase V0 subunit d)
- pma1 (P3-type proton ATPase Pma1)
- SPOM_SPAC2F3.18C (ribonuclease kappa-like protein)
- nhe1 (plasma membrane/prospore membrane sodium ion/proton antiporter Nhe1/Sod2)
- vma13 (V-type ATPase V1 subunit H)
- vph1 (V-type ATPase V0 subunit a)
- pma2 (P3-type proton ATPase Pma2)
- oxr1 (V-type ATPase inhibitor and disassembly protein in response to oxidative stress Oxr1)
- vma2 (H(+)-transporting V1 sector ATPase subunit B)
- vma8 (V-type ATPase V1 subunit D)
- vma4 (V-type ATPase V1 subunit E)
- vma16 (V-type ATPase V0 subunit c'')
- vma5 (V-type ATPase V1 subunit C)

Identifier: GO:0006885
Synonyms: hydrogen ion homeostasis
Parent terms: is a monoatomic cation homeostasis; is a biological regulation
Child terms with annotated genes: regulation of intracellular pH (14)
